# Bcl11b

Organism: Mus musculus (genes given as human orthologs)
Source: Harmonizome dataset JASPAR Predicted Mouse Transcription Factor Targets 2025
Set type: transcription factor
Association: target gene-transcription factor associations predicted using known transcription factor binding site motifs
Measurement: association by computational motif search

B-cell CLL/lymphoma 11B (zinc finger protein). This gene encodes a C2H2-type zinc finger protein and is closely related to BCL11A, a gene whose translocation may be associated with B-cell malignancies. Although the specific function of this gene has not been determined, the encoded protein is known to be a transcriptional repressor, and is regulated by the NURD nucleosome remodeling and histone deacetylase complex. Four alternatively spliced transcript variants encoding distinct isoforms have been found for this gene. [provided by RefSeq, Aug 2013] (NCBI Entrez Gene Database, 64919)

Genes (2500):
SYCP3 PRAMEF7 SPIN2B VN1R5 ZNF34 EIF1AY ALYREF KRTAP4-5 OR5P2 KRTAP4-3 FBXW12 OR8K3 MAGEA10 DEFA6 ZNF429 FAM9B SPOP PRL OR4C15 LY6S MRGPRX1 CCL21 KLK1 GZMB CSTA
CLDN34 OAS1 FPR2 OR5B3 IFNA7 CD300LF HSD3B1 OR4A16 SERPINA3 KRTAP10-11 MSANTD5 KRTAP13-3 SULT2A1 RBMY1D OR4C46 TAS2R14 KLRC1 OR8G5 PLSCR1 KRTAP4-1 OR10AG1 CYP3A5 TRIM68 OR10A3 KHDC1L
GBP6 OR13D1 SSX4B TRIM5 NMI UNC93B1 OR14C36 OR4B1 SERPINB9 MTERF1 LCLAT1 LOC107987479 ANG CR2 CWC22 OR2T5 OR4X2 CYP4F12 PHF11 SLCO1A2 CES1 OR4K15 OR5AN1 TAS2R10 CDC5L
ACAD10 OR2W1 OR8H3 CXCL3 KIR2DL4 ZNF845 PRSS2 PARP14 MNDA PRR23B CWF19L2 PCDHB5 MRPL51 NCAPD2 POTEA AURKAIP1 OR5H15 ZNF274 MIGA2 TCP10L RNF7 OR7A17 SLC22A9 CLEC2D RNASE3
OR2A14 FAIM H2AL3 TAAR8 OR10H2 OGN ASAP3 SERPINB6 ATP5F1A LILRB5 REG1B FIGLA NUCB2 EXOSC4 OR7E24 CEACAM16 PHKG1 TRIM43B OR10G3 RSPH14 ACOT1 GCNT1 KRT1 RDH16 LCN8
SAT2 NANOS2 ZFP30 KAT6B FMNL3 OR5D3 MLLT10 SIRPB1 MMP1 OR8D1 COCH PLA2G2C CCNB3 ZNF724 TNFRSF10D NLRP4 SPATA31F1 UGT2A1 UGT1A3 TMEM69 TFIP11 OR11H7 MSRB2 OR5AL1 ZNF780A
DDX18 SERPINB3 CHIA OR7G1 ENPEP OR14A2 ADH7 BPNT1 TMEM134 PPP1R2B RMDN1 WDR62 BEST3 SLC22A13 CALCOCO2 SPMIP2 STX7 RSPO3 COLEC12 ASCC1 IRF8 GATA6 OR2L13 SENP2 CHST14
NFAT5 DSC3 TCL1B ZNF233 SUPT20HL2 LAPTM5 CLSTN1 ETV1 LRRC66 GPNMB ZNF775 FASLG CLEC4C PLA2G2A UBA6 TP53RK AADACL4 KRTAP5-11 FCGR2C OR5M1 OR2AJ1 TSPAN8 SERPINA1 JTB CYP4B1
POLR2G CYP39A1 MPC1L OR5K3 ZBTB32 WASL-DT ZNF282 WDR20 VDAC2 SLC44A2 GOLT1A TFPI2 TXLNB EVI2A H2BC4 OR13A1 TMEM128 PCDHB4 MRPS18B PPP1R10 DNAJC11 ARHGAP42 KLK6 NSD3 PCDHA4
OR10X1 MPEG1 CTSE HLA-DMB OR2A1 C5 CDC26 KLRB1 ARPC1B OR7G2 NDUFA3 OR2AK2 PXDN ADAMTS12 VN1R4 SRP9 OR10Q1 PRDX5 DDX11 PNMA8A SLC2A5 FMO4 TRMU AGMAT OR5T2
H4C15 TAS2R13 EIF4A3 KCP CYP2A7 CDIN1 KIF20B TESK1 PZP RHOG DEGS1 DPEP2 C6orf89 MCM7 AMBRA1 OR3A1 VIPAS39 CTSA NEB OR5AC2 GIMAP1 OR2V1 GALP PIGO H2BC13
MAPK1IP1L APOL3 CCDC187 PIKFYVE SLC1A1 BCL11B ADAM21 MMP12 MOB4 CYP4F2 ISOC2 ANAPC5 ANO10 ZBTB12 PARP9 DCAF17 SYSRN CALHM4 BUB1B-PAK6 TAF1D STK24 RIPOR3 LGI4 RGS18 OR5D18
BTN3A3 GBP2 ANGPTL6 AGXT SEPSECS EIF5A2 NR2F2 TMEM161A TECR OR6C76 HAVCR1 GSTM1 SRFBP1 PAPOLA ACTC1 RIPK2 KRTAP4-12 PANK2 ATP6V1H RRP36 UXT NTRK3 DNAJC30 CMBL TMPRSS7
DENND5A NFKBIL1 HDAC11 HNRNPC FGFR1OP2 FRAT1 TSPAN32 OR9I1 MGA HSD17B14 CAMSAP3 SH2D1B UNK UGT1A7 ADGRL4 MOB1A MTHFD2 CLEC18C SAXO5 JKAMP KRT76 HTR3B LYPD4 NIPSNAP3A IL17F
KRTAP15-1 SLC35A1 OLFM2 PPY UBL4A HAUS6 KNG1 ZNF566 FAM90A19 CCL8 OR2Y1 DNAAF3 NANOS3 SAMD15 RETNLB SLC48A1 ASB5 CD59 KRT5 IQGAP2 ZNF771 PCDHB3 ECI2 OR51Q1 SLC25A27
LPAR5 TUFM DHRS9 HERC4 SLC13A1 KCNH8 TEAD2 DIMT1 OR4F17 RNF103 FHIP1A C4BPA SSBP1 AHSA1 BBOX1 FAM236B PLEKHA8 FGFR4 SCAF8 TTC5 TLR6 PARN LSMEM1 DEFB124 OR6C65
VRK1 MBD4 NOPCHAP1 SFTPA2 GINM1 PPIL4 ESR2 FANCI KRT14 RNGTT AP2S1 OR2AP1 NUDT9 PEX39 TELO2 KIF4B SMUG1 APOBEC3H MYBPC1 TNFSF9 NUBP2 LEP OLIG3 APCDD1 SSRP1
DTX3L RBFOX3 ARMC12 IFNG TNP1 ERCC3 SRARP OR5W2 C1QTNF5 SAMHD1 PIGK AKR1B10 PLPP6 IL1RAPL1 CSNK2A2IP PLS3 TOE1 METTL8 SLC13A2 CD1D ATP6V1F MYCT1 CTNNB1 RIMOC1 OSBPL8
DFFA OTOL1 B3GNT2 CYCS PDE1A ISL1 PSMA7 KRTAP5-2 BABAM1 PLEKHM1 TMT1A RGS20 DEFB125 PNRC1 DEFB132 MSRA UBR3 ABCC2 CD200R1 RASAL2 LINC02560 CEP72 SLC75A1 SCPEP1 TMBIM1
MS4A6A SPSB2 KIF6 MTA3 PCDHB16 ATG14 OR52A5 OR52N2 CPA5 UGT1A6 PLEKHF1 RRP1B KCNIP2 C1QBP DSG1 ZCCHC10 ITK SLC7A11 USP53 SUGP2 S100A9 IVD ISL2 OR2H1 VPS72
PROK2 WSCD2 OR7D4 PCDHGA5 OR4L1 PAPSS2 EZH1 SRP54 THAP1 OR52E6 STK4 WDR47 ZC4H2 FHL5 PATE4 ZNF561 TCEANC ANGPTL1 SPAG6 MCM10 MAP3K14 CUL1 DHDDS POLR1A MACROD1
CPVL TMEM45A COLQ RNF24 SH2B2 GSDMA OASL BMP1 FGB TMEM275 ARID5A LGMN ZNF892 REXO2 USP14 CLDN2 KCNJ9 CCR1 GP9 NT5C1B-RDH14 OR6C75 OR4C11 IGF2 ALKBH6 GYPE
LATS2 SERPINB1 LHFPL1 PLSCR4 MOCOS COPA FAM43A RAB33A KLF1 RNF138 BGLAP OR52K2 U2AF1L4 LRRC31 IFT81 TOLLIP SLC38A1 GDPD4 OR2AG2 YWHAZ SLC19A1 GLE1 HBA2 KLHL35 TRIM6-TRIM34
PRPF6 IFIT1B ERMARD DYNLT2 TMEM167A P2RX5 PMEL KRT6C XIRP1 RUNX3 RPTOR CNTD1 MYH14 TMF1 OR2A25 CES5A GPR141 FUCA2 SPPL2A IL3 AGPS NTN5 NRSN1 OCEL1 FXYD4
HDGF NSUN5 LGALS12 RABEP2 JARID2 CCNT2 MDM4 USP48 SPAG1 TNFSF14 LRATD1 SCAMP2 RIMBP3C FOXK1 RNASEH2C ADCY8 PDHX DLC1 CES2 CROT VLDLR OCM FBXO43 MORC1 ARHGEF6
RNASE6 BTNL9 TTC8 RAG1 IFTAP PFDN1 SGMS2 HSPB3 DFFB CEP104 SNX14 TAF1C EPX XRCC3 RPL29 EPC1 MEIS1 PECAM1 CLDN20 MAGEB2 MS4A14 MAGEB6 DCST2 KIF2C EQTN
COQ8A CD226 TMPRSS11E TTR HTRA4 GAL3ST3 WNT1 GLT8D2 TNPO3 PCBD2 NOL6 TFEC MTFP1 ZNF510 PIGQ SPINK14 MINDY4 PGC VASN PLXNB3 NREP CBFA2T2 AADACL3 TECTA NCOA4
NR5A1 ZC3H3 DYNLT1 IFNAR2 WBP2NL FAM171A1 EYA3 SIKE1 FABP2 DEGS2 HCAR3 ITGAM ARHGAP17 OR51E1 PGCKA1 KLHL18 IRF5 NPR2 SDSL HOXB8 SLC34A2 HMGCS1 PROSER3 HSPB6 DBX2
BDP1 ISX LCMT1 CLEC1B DCUN1D1 ARHGEF33 FAM186A CRISP3 TCF20 USP9Y OMD NUPR2 CCDC106 ZNF865 TNNC1 AARS2 VWA1 ST6GALNAC4 RAB29 ELK4 PUDP PNPO SERPINB8 KCNJ13 ENDOU
LARP7 FAM240B CCDC78 TMX1 KLHL14 EPB42 ASTN1 RAB21 FAM107A TACR3 SLCO6A1 UFD1 LGALSL IDH1 FBXL15 CKS2 TMEM100 SPINK9 METTL2B BAK1 SLC11A1 NME8 BRK1 STX5 DHX34
ARL10 TCEAL9 M6PR CTC1 ADCYAP1 DPP10 B3GALT2 IST1 ATG16L1 PNOC SULF1 TTC16 PTRH1 FAM110C LZTR1 TRIM22 SEMA6A OR51B6 SMYD5 OR4F15 NME6 PRKAR2A EDAR IFT122 SPATA6
AMOTL2 GPR34 CYP4V2 CAPN10 PRELID2 SCD HAGH DYNC2I2 ARHGEF38 PIP5KL1 ZDHHC20 NBR1 BRCA1 PPARGC1A CIMIP2C PANK3 NOX1 PTBP2 EPS8 MPHOSPH10 ZBED3 PLCL2 TRAF3IP2 OTOGL CSF1R
CUL2 ERC1 CPLX4 DNAJB1 DEFB105B AK8 EFS INTS13 OR6C6 SNAPC4 OR6B3 FGF23 CTTN POLK CFAP44 SECISBP2L APLNR HMGCR CCDC43 OR2T1 RASAL1 CCR8 DNAH7 GALM PTPRU
OR5T3 TM4SF1 RGS9BP GULP1 CCDC174 DDR2 RFX8 EDRF1 ZSCAN22 NFE2 LMTK3 AQP4 ENO1 PRAM1 OR4C45 EPCIP PALM VGLL1 CD96 TIGD2 EIPR1 NUP50 FOXP2 CSNK2A2 IRF9
SNX31 IRGM PCSK9 ZNF697 FXYD1 PFKM PUS10 SPATA31D4 TCEAL1 RNF212 NSUN2 PP2D1 PPT1 GRIA2 CPSF7 MAP3K12 OR5V1 SPINT4 OR10G9 TPRG1 DCAKD HECTD3 JPH3 GGT6 ZFAND1
TPMT LRATD2 NKX2-8 BRIP1 RFT1 RNASET2 ZC3HC1 LMF1 IGFL4 OR1S2 CD300C SCGB1A1 ANKMY1 MRPL9 ZNF395 TRAF3IP3 GARIN3 LALBA CD4 HEYL FFAR3 SLC17A1 LPAR6 POLR1E RPS14
CACNA1B YJU2 DDI1 PRSS55 DAD1 ABHD16B FAM47E-STBD1 TPX2 CCL27 MYH11 MYCBP2 PI16 SLC35E2B UBE2E3 BTG4 RAB17 SOAT2 KIF18B CEP85 RFC2 PRIMA1 OBP2B TLR1 TRPV2 RPS15A
OR56B4 DIXDC1 CTNNBL1 RACGAP1 RBM41 ELOF1 LMNTD1 TPPP3 ELMOD2 FYCO1 MX1 SH3D19 SELENOW PPP2R2B EEF1D TIGD5 ZCCHC12 DMWD CEP128 BUB1B KISS1R SLC10A6 TBC1D14 ISCA1 SLC27A5
TMEM174 UVSSA ZFP2 GMFB CCDC175 ECT2L CDAN1 VPREB1 CSRP1 SMIM38 QRFPR OR5P3 LY6E KANTR FNDC7 XKRX COX17 TEX46 MANEA FAM32A ZPLD1 LRRC41 UQCRH GLB1L3 TSNAX-DT
COMMD9 SMIM5 OPLAH CYP4F8 GNPNAT1 SERPINF1 CCL23 PPP1R11 IL22 CALCOCO1 HIRIP3 INO80E SGK3 COASY SLC34A3 OR5L1 EPS8L1 POLR2K OR8G3 FDX1 ASCL5 SLC8A1 ZNF286A GPAT2 TMEM214
PCDHGA1 AOC1 DBT ALOX12 CDH15 ZFP1 B4GALNT4 CYP4F3 CFAP69 RAD54L POLN ENPP1 PTK6 MPST TNFAIP3 GARIN1B IDO1 ALDH3B2 ASB13 OR56B1 GJD4 ECT2 SEC61A1 SPATA13 SLC35D2
ZC3H8 GMPS FRMD7 NMRAL1 BCL2A1 SPTSSA SMTNL1 WDR24 BTLA SEC62 STRADA MNS1 HNF4G MOSMO NR2C1 TRIM60 TRIM61 C1QTNF3 SUCO PLRG1 FGL1 MIEN1 MRPL1 SCGB1C2 HOMEZ
LTBP3 MOV10L1 CCDC179 COX7A2L CUL7 BPIFB4 CASP9 TGIF2LY BNIP2 OR5AP2 IL7R CPA6 ALG12 GRM7 LNX1 ATP6AP1 SCN11A YES1 BCL2L11 LEPROTL1 SPTLC3 CDKAL1 GRAMD1C PPP6R2 PRR30
FCER2 PIK3IP1 ACOX1 ACTR10 NKG7 CCNG2 PCDHB2 NDC1 PRPF18 CALML5 RBSN PTPRG ELP3 CEACAM21 GRM4 FOXD3 SLC24A1 TBC1D31 ACADM C4A SRSF10 MRPL35 FOSB CYP27B1 SH3RF2
BOD1L2 LCE5A PLPPR2 SLC3A1 LAP3 MTMR1 MRPL42 WAPL LRIT2 MFF TENT2 DNAJA3 SETX GAST HSBP1 KLK12 OR10J5 SFTPD ALDOB SOAT1 SLC24A5 SPATA31G1 KLHL38 RPGRIP1 CLEC6A
SYNGAP1 EVX1 IPCEF1 CHAMP1 CALR3 COL25A1 TTLL9 PKD1L3 STIL DGCR2 TCIM LUM CSN1S1 CDCA3 USP5 CLDN18 TSR3 GNPTG PACSIN3 SERPINA9 CSTF2 TAX1BP1 MOK NSG2 KIF4A
AIFM2 GCC2 RNF39 RRH TIPARP FKBP7 OR52B2 SIGLECL1 SLC8A2 XIAP UBE2Z SERPINB10 KLHL5 SRD5A2 CIMAP1A ATP5PF CBX7 MUC3B PNO1 ARHGEF26 GPX3 LOC102724652 QTRT2 MPV17L2 PMM2
TMEM186 RNF149 LIMS3 TLR4 SUZ12 PHGDH LRIF1 AHSG NEURL2 KISS1 DHX16 NAMPT CHST9 FLII BPIFA2 PIGU GGCX ODF2L C1R OR52P1 CENPW HNF1B RPTN DNAH12 OCSTAMP
KNSTRN GIMAP5 CMTM7 CUL9 NDUFAB1 PSMD4 ACTR1B CABP4 AARSD1 DPP6 SORBS3 DPY30 ORC5 TRAPPC3L ACTR5 LRRTM4 SERF1A NHLRC4 SF3B5 IGF2R OR4E1 TESMIN GMNC MRPL11 TRNT1
CDC34 TLE6 PLSCR5 SLC25A2 ADCK1 HAUS1 CRBN HPCAL1 SOCS6 GNL3 PBRM1 RNPEPL1 DRC1 CENPL DARS2 GRK6 COLEC11 STX11 MYLIP MARCHF11 ZNF519 WDR59 AKAP14 CNTN3 MARCKS
MUC5AC VEGFC LGALS14 UGT2A3 ALPP GPR39 MTMR11 KLK8 GPR142 SERPINB7 IL31RA TRAPPC3 MTURN ARTN PSMG4 RCSD1 ZNF428 TBC1D7 UBAP1L MST1R SMARCAL1 GADD45GIP1 MARCHF1 NUFIP2 ING5
RBM8A ZNF608 STYK1 COMMD5 ADD3 GNG3 NUDT15 TES BTRC CDK4 PCIF1 NHLRC3 MICA RAMAC EIF1B LDB2 NKIRAS1 ZC3H7A TIGIT VAX1 BRD8 KIF20A PHB1 COQ7 SPMIP5
MARVELD2 AASS OCLN ACTR2 SLC35B4 HCFC1 PCDHB15 PRRG4 RPS23 BOLA1 LRPPRC RHCG CPSF3 SPRR3 CIMAP1C TFAP2B SRXN1 TBC1D8B DYNC1LI1 RERE SLC7A2 LRCH3 INHBA COL17A1 SIDT1
ADGRA1 GTF3A HID1 REEP4 CCZ1B CLDN8 SIGLEC15 IFNK FAM111A SYNDIG1 CCDC97 MARCHF3 NDUFS6 MRPL36 NAPB EXOC7 ZMAT2 FNDC8 OR2D3 MAGEB18 MAN1A1 PTCD1 CPSF4 ZIC4 CTRB1
UTP25 CACNG6 ALDH1B1 PAM16 ZNF169 PIK3C3 CLIC3 RAD51 SPATA31A1 RD3 SARAF RAB34 FGF14 KLHL28 TOGARAM1 KCNK10 CCER2 BMX GPR119 ADGRF3 CYB561D1 EXOC6 SMG5 TMEM79 OR8B4
RAD21L1 SLC28A2 OR52R1 TNFSF13B BIRC2 ERCC5 GMIP UPK3B DELE1 MIURF RAPGEF6 CAPN12 PLPPR3 OR52N1 PIK3CG ARHGDIB USP32 TSC22D4 DPM3 DNASE1L1 OR8A1 CLINT1 KRR1 PRPSAP1 EXOSC2
OR6Y1 P2RX3 TXLNG RHAG OR9H1 CNBD1 RAB3GAP1 RABEPK PLG TIMM21 BEX2 LRRTM2 MMP28 MFHAS1 SLC7A9 OPN1SW ZFYVE27 NMUR2 SNURF TBC1D12 ZSCAN26 CSGALNACT2 SLITRK6 EDEM2 METAP1
ABCD1 BCAP31 GRID2IP DNMT1 PMEPA1 S100A11 RTF2 APOC4 UPK1B DUSP12 SNRNP70 RSPH3 OMA1 OR1J4 CBR1 NECTIN4 FGF22 BPIFA3 RBPJ MMP13 OR8B12 GABRG2 SIRT6 CCDC192 HCFC1R1
THOC6 CDK5RAP2 LOC112694756 SYCP2L ACBD5 NLRP14 ANKRD54 MITF RARS1 TAS2R42 RPS17 EPS8L3 LRRC43 IL31 SND1 FOXG1 CORIN ATAT1 ZNF143 USPL1 USP20 DIDO1 RETREG3 TYMS SLC17A8
STIM2 CCDC38 KRTAP29-1 HAPLN2 RBFA B4GALT7 SAXO1 SCN3A TMPRSS15 PRPF4 OR4C12 TBCC CYB561 DHRS7 TRIM26 TMEM33 MMAB PTCD3 CHAC2 ZSCAN12 FARSA XTBD1 TSSC4 PRPF40B LRRC18
ZNF800 PCGF2 MRPL49 FAU GAPT CDC7 TUSC2 S100A13 S100A1 MUTYH RAB6B HIKESHI DCN UTP3 RPS6KA6 IFT38 NPW RNF26 ABHD14B HSF2BP ESR1 RADX NANOS1 MAG ADH1B
TFAM UBE2V2 APOB DRP2 MYH1 RWDD1 DIPK1C OR52L1 XDH PKHD1 DNAJC25 CNNM3 OR5K2 PTP4A3 CSF2 LZTS1 MAN1B1 ARPC2 SGCG RPL6 MARCHF2 HAMP P2RX7 RDX TBR1
GATA1 E2F6 PIGR TSPAN31 ARLN ATP8B4 CHIC2 JMJD7 ZNF346 SEC16A SCN10A TOP1MT CXCL13 CDC23 SOD3 HSD17B7 TOMM22 RPL32 TLN2 LSG1 ZNF747 CYB5R4 H3-4 HMGA1 OR4A15
SPINK7 COPS8 TMEM156 FAM156A ZNF146 RBBP8NL MED17 RARS2 ORC3 BLK ARL11 FCGR1A RPAP2 IAH1 GPR50 OTUD7A AHSP CHRND IL18R1 IKZF2 CD53 PCDHGA9 STK33 UBXN4 LAS1L
FANCM TET3 HAO1 EMB ELOVL6 ILKAP MYOT EHMT2 BDKRB1 ASPSCR1 LIPC NAA20 ZBTB11 CR1 CFH TMEM263 FBXL12 CSTF2T LTC4S ZFP90 RPGRIP1L FTO SP8 CRISP1 DNAJB8
ITM2B MALL PTH1R VRTN LIPI MPP4 SLC25A24 ANAPC7 SYNPO2L MYO5B BEND5 DPM2 AICDA NHLH2 ZNF804B NFAM1 SHQ1 TTLL10 SOX17 STXBP5L TP63 NDUFA1 RNF113A AGBL3 POLD1
TC2N UCP1 KCNJ15 UNC13D ETAA1 MAP3K13 CHGB ZBTB5 FSCN1 LRRC28 ERICH1 RSRP1 TTK IFIT3 SACK1D ATF3 SEC31A GPRC5C COX19 CAPN6 METTL18 FIRRM ROPN1L VWA2 CD7
DYNC1LI2 SPATA6L STX19 ZCWPW2 TSR2 MTMR10 TCF3 KHDC3L KRT77 MAPRE1 TRAPPC1 CNTROB GSDMC DRC7 ATP6V1B1 MEOX1 CTSO PIP4P1 THEM4 IL20 CCKBR PNMA8B CCDC191 BOC OR6F1
BSCL2 INTS9 NAT8 XRCC4 ELP2 HNF1A RNLS MAJIN BIK MVP PIH1D1 MTMR9 ABCB5 CPAMD8 HP1BP3 TSHZ2 OR10G2 WDR25 IPO11 KANSL1 OR56A3 ALDH3A1 INO80 MSANTD3 SLC22A12
EPHX1 CD109 RNASE1 SRSF4 FZD8 NANS TRAFD1 PDPK1 LUC7L3 OR2W3 ABHD4 GPX4 OTUD6B ZZEF1 CYB5D2 ARID3B PLAC1 CCDC39 TMEM221 PABPC1L EDNRB VWA3A PINX1 PSD3 NUP88
COMMD7 SRSF1 SAMD9L NR1H3 ACP2 ARHGEF7 SLC26A2 NVL P2RY14 PRSS21 DNAJC17 ZFYVE19 HACD3 RPAIN MAGOHB PDXP BCKDK RSPRY1 PSME3IP1 MRPL30 CD247 ACTRT3 ASIC1 CD5L TMT1B
CERS1 ADIPOQ PRR11 NOL11 CHUK SIAH1 MYL3 PHACTR1 PPEF2 ARMH2 REEP2 TNFAIP6 COLGALT1 TAFA2 XPC LSM3 COL4A6 CCR5AS PIGA TLR7 HACE1 ALKBH7 GALNT5 CRIP3 CAPZA1
TREX2 SNW1 SEC24C OTOR OSTC SYCE2 EDIL3 SNRPN ARRDC5 DNAAF4 EPPIN HLA-DRA PAK1IP1 TAS2R39 CDC45 WFDC11 NCAN NPRL3 NKX1-2 CYP51A1 ATP10B BEX4 KIF24 HSBP1L1 DNAJC5B
BOLA3 DHX40 DEFB118 IQCN CDKL4 CD70 RGS11 CPEB4 TEKT5 CLRN3 AKR1D1 COX5A TM2D3 PRXL2B PCNT ANKRD24 PTPN1 TH MAB21L4 OR1N1 MEP1B SELPLG SULT6B1 GPR37L1 H1-4
RTP2 NPY4R2 ACBD7 EFCAB11 TDP1 NSF CIMIP2B PADI1 IGSF8 SSUH2 PDZD2 ACSL6 NUP210L SLC12A8 CFAP96 CES4A MYCN OXNAD1 CTR9 NDEL1 NUDC CEP43 ARHGAP9 AURKB TAF4B
CHCHD4 RNF183 NLRP2 DPEP3 FZD9 BTBD10 GNB5 LY6L HEATR5A PLA2G6 ACRV1 BTBD3 RBM4B CCDC42 GNB4 ELMO2 KCTD19 LRRC36 CD209 IGF1 JCHAIN UNC50 COA5 NRDC SLC25A33
TRMT10B MED16 DMRTC2 OSGEP CXADR HINFP MYADML2 ZNF451 DAW1 CTNND1 OXSR1 SPG21 PTRH2 DDA1 ZNF551 NCR1 AUP1 RAB3C DSCAM AGTR1 PKD2L2 HMGN1 SAXO4 RAB5C RORA
C1S MEF2D RNF34 OR2D2 DVL3 TXNRD2 UBE4A ZC3H7B NFILZ OR4C6 SLC25A15 APOA4 PDIA2 OSTF1 NCKAP5 OR56A4 CAB39L HYAL3 SETDB2 PNLIPRP2 POMGNT1 STOML1 SLC25A34 RXFP4 AFTPH
PLIN3 MAU2 SUGP1 RBP3 PTGFR GBP5 MRPS11 NUAK2 ALKBH5 MPV17 FAM8A1 ARL2BP TAPT1 HAX1 SLC14A2 RAB24 HAUS3 FGGY NTRK1 MECP2 FBXO34 EMILIN1 FAM120B MSR1 POU4F2
SLC22A16 PLIN2 OOSP2 CBY3 PSME2 COG3 DDX10 ARL9 TNNT2 CDCA2 KCNK9 DESI2 OR4D1 FAM234A ANXA6 PRDM14 UBL5 ABI2 PIGN PRSS23 CHTOP ANKRD44 COPG1 KCTD5 ANKRD37
S100A10 TMEM205 CCDC159 RB1CC1 RTP3 NAA25 RSBN1L CYP1A1 PIGT C1QC SLC39A10 SFT2D2 PCDHA3 SNTB2 CTDP1 EYA1 IL18RAP TMEM106A PCDHB11 SYT12 RASA4B ANKRD55 TXK OR51V1 PPP1R3C
LHX2 MLF2 ELAC1 ARL5B MCL1 AHCYL2 DNAJC6 AGR2 MAP10 SLC17A2 PLOD3 EBPL DOK5 MS4A4E CLIC1 DPPA4 NIPSNAP2 NCAPG GFI1B SNRNP200 SCN2A GPR19 SLC35E4 ABHD16A CITED2
GRAMD2B TMEM61 STAB2 ADAT2 PEX3 LMAN1 JAGN1 OSR1 MTMR6 PHYKPL VSIR COX16 GRAPL MC2R CABS1 CXCR1 CCDC180 MED6 PLA2G2D GALNT2 TRAPPC12 SMIM8 NFE2L3 IFI44L PPP1R9A
SGO1 LRRC3C COA3 NEURL3 NDRG1 RMND5B BAHCC1 TMEM185B SMU1 MAP4K5 ZBTB17 CISH DUSP21 MYO1F PSMC4 PMFBP1 SFXN3 SCN2B LETM1 ERN2 OR10D3 PPDPF THOC5 NEK10 CHRAC1
EIF2AK1 ACKR3 MGMT EDC3 HSPE1 MSS51 CFAP418 SPATA24 SMIM30 KANSL1L BRDT DNTT DMTF1 ALDH3B1 VSX2 COPZ2 WNT11 TMEM91 TMEM192 NODAL RCBTB1 PRODH2 RAD54L2 CXXC1 TRIM35
PGPEP1L EVA1C PLCXD2 TMEM106B TDRD1 IL9R PPP1R37 UBAP1 ZNF473 COXFA4 FXYD7 GPLD1 GP1BA MTPAP ACO1 PRM2 MEX3A KCNA7 FOXQ1 SFMBT2 FHIP1B FABP7 PTAR1 PRKAA1 GPR176
CDH23 FBXO25 LYRM2 SH3PXD2A IL20RB PCDHGB2 UBB ADAMTS13 TMED7 NDUFB7 LRP12 NCOA3 TREML2 RABGAP1L PSMD1 PDCD2 BPNT2 PTGER2 SNX25 CFAP97 ID3 PRPSAP2 CALCRL TSC22D2 CABYR
TAL1 JAK1 ADAMTS19 KBTBD6 IKBKE JUND NAAA AGR3 CTDSPL2 RHOT2 SUMO2 MPPED1 PLN OPA3 DNAJC21 LDHD GRPEL2 OR5C1 LTF C3 ZNF383 MON1B UBAP2 L3MBTL2 ATP2B3
ARL5C SLC17A6 SPMAP2 MTG1 GPR174 SLC25A18 EXOSC8 CASD1 APOF MRPS2 NRGN ANXA2 KAZN FBXL19 SHROOM3 SH2D7 DNAJC12 CTNNA1 LY9 FAN1 GIPR TMEM175 GAK TRIM52 IL13
PBX1 PLA2G1B TOMM70 SUCNR1 IL33 CORO6 DNAJC8 TRIM21 CLDN7 ZFYVE21 COX8A DPH7 SH3TC1 SPATA21 CCN5 STING1 EXOC3 PCMT1 LATS1 DDX50 SP6 PPT2 GLIPR1L1 TMEM60 PHTF2
PMP2 EFCAB13 RTL3 ABCC6 SLC38A9 PPP6R3 DNAJC27 LMNA CALD1 SLC12A9 STRC SPMAP1 MMP27 MAT1A ITPA NEUROG2 BRINP2 EPOR SMARCA4 CPNE3 OR4C3 KRTAP3-3 LLGL1 ADAM20 SPMIP1
EPS8L2 CCDC196 SLCO4C1 TMTC4 FASTKD4 ITGAV RCC1 PPM1F DENND1B COTL1 MRPL52 PCDHA6 GNA14 STK32A HOXB3 TAAR2 IMPG2 NKAIN4 CENPE MAGEB16 POU4F1 SEMG2 TPR OR1D2 ODR4
PTPN22 ADAT3 TNFAIP8 RERG RNASE10 PABPC3 AEBP2 GTPBP3 KIF23 OR6A2 ESCO2 PES1 GIMAP6 ITGB4 ZNF8 CATSPER3 TARBP2 LAMA1 MEPE VWCE ZNF469 CYTIP MGAT4A TCTN2 SERPINB13
ZPR1 CD74 KIAA0408 C8A CELA3A GMPPA NGRN OR9G4 TAS2R4 ABCD4 RBBP9 NEIL3 CLRN1 POLR2D RHOBTB1 RND3 CCDC25 METTL1 EEF1AKMT3 PRAP1 FRA10AC1 SKIC2 CEP164 TBC1D19 RAET1E
AVL9 KLHL40 B4GALT1 TNIP2 ASCL4 GJA4 TIA1 NKIRAS2 HRK ARHGEF10L PARP16 NPPC TIGD4 ERH TBATA PAICS DLX3 TTLL6 EEFSEC TNNI2 TCIRG1 IL2RA IFNGR1 AP3S2 NUP155
B3GNT4 ZWILCH PLXNB2 HIBADH JUP FHIT ALPK2 ISG15 EIF3CL UBALD2 TAC3 TRPC5 ADPRS PPID NTMT2 TUB TROAP KLRD1 TEX13B TLR5 COL6A5 GRK2 SUB1 CNOT2 TIMM13
RPH3A PRIMPOL CASP3 VEGFD ZNF205 LSP1 AANAT PFKFB2 TMEM62 TAF1B PGAM4 SALL2 TIPRL CLEC16A PMVK HOXA3 RAB18 CIROP ZNF354B NUPR1 WRN RAG2 PNKD CCDC112 MGST1
GPR156 TERT RALY IFT22 KBTBD7 OR4C16 ABCD3 CSNK1G3 ZKSCAN4 ALDH6A1 EPHA7 GLIS1 DEFB119 PMCH SPTBN2 TRAK2 STRADB KLHL32 MYO15B TEX47 CD19 SLC16A4 GPATCH3 KRT33A RAPGEF2
CCL3 AS3MT PTK2B HOXB2 CCDC62 TAF5 SLC39A14 FARS2 LYRM4 GANC TMEM87A FAM185A FAM216B MROH2B DNAI3 DSG4 GLI1 SLC3A2 ABCC12 CPT1B RFC3 DUSP4 ERICH6B GPRC6A TECPR2
CINP GNPDA2 TAMALIN IGSF11 CTSW G3BP1 NFS1 ROMO1 CLPX GEMIN5 CCDC68 SEPTIN12 RPL15 PPP1R12C BIN3 IGF2BP3 ZNF623 RAD23A PDE1C CXCR5 PRORP AKAP11 EIF3E NSMCE2 WASHC5

Link: https://ncbi.nlm.nih.gov/gene/58208
